# Cycling B cell, Rectum

Organism: Homo sapiens
Source: CellMarker 2.0
Tissue: Rectum
Condition: normal

Marker genes (3):
- HMGB2 (high mobility group box 2): experiment (PMID 33359089)
- MKI67 (marker of proliferation Ki-67): experiment (PMID 33359089)
- STMN1 (stathmin 1): experiment (PMID 33359089)

Papers: Single-Cell Transcriptional Survey of Ileal-Anal Pouch Immune Cells From Ulcerative Colitis Patients. Gastroenterology 2020 (PMID 33359089)
